Gene list: Lymph node_CT1_Centrocyte
Species: Homo sapiens
Database: Harmonizome dataset HuBMAP ASCT+B Annotations
Link: http://purl.obolibrary.org/obo/CL_0009111
Set type: cell type
Association: gene-cell type associations from curated genetic association studies
Measurement: association by various assays and literature curation

Genes (11):
- BCL2 (BCL2 apoptosis regulator)
- BCL6 (BCL6 transcription repressor)
- CD19 (CD19 molecule)
- CD27 (CD27 molecule)
- CD38 (CD38 molecule)
- CD83 (CD83 molecule)
- CR2 (complement C3d receptor 2)
- CXCR5 (C-X-C motif chemokine receptor 5)
- KRT20 (keratin 20)
- MME (membrane metalloendopeptidase)
- MS4A1 (membrane spanning 4-domains A1)
